Organism: Homo sapiens
Source: GenCC gene-disease validity submissions

Genes (2):
- MECOM (MDS1 and EVI1 complex locus): supportive (autosomal dominant, Orphanet) PMID:26581901
- HOXA11 (homeobox A11): supportive (autosomal dominant, Orphanet) PMID:11101832

Disease: radio-ulnar synostosis-amegakaryocytic thrombocytopenia syndrome
Identifier: MONDO:0011555
